GO term: carbohydrate biosynthetic process
Species: Mus musculus
Database: Gene Ontology annotations
Description: The chemical reactions and pathways resulting in the formation of carbohydrates, any of a group of organic compounds based of the general formula Cx(H2O)y.
Identifier: GO:0016051
Synonyms: anabolic carbohydrate metabolic process; anabolic carbohydrate metabolism; carbohydrate anabolism; carbohydrate biosynthesis; carbohydrate formation; carbohydrate synthesis
Parent terms: is a carbohydrate metabolic process; is a biosynthetic process
Child terms with annotated genes: polysaccharide biosynthetic process (24); oligosaccharide biosynthetic process (17); alditol biosynthetic process (4); monosaccharide biosynthetic process (62)
Aspect: biological process
Evidence codes: IDA direct assay; IEA electronic annotation; ISO sequence orthology

Genes annotated directly (3):
- B3gat2 (beta-1,3-glucuronyltransferase 2): involved in, ISO; IEA
- Parp1 (poly (ADP-ribose) polymerase family, member 1): involved in, ISO
- St8sia6 (ST8 alpha-N-acetyl-neuraminide alpha-2,8-sialyltransferase 6): acts upstream of or within, IDA PMID:11980897

Genes annotated directly: involved in, IEA (8):
Chst10, Chst11, Chst12, Chst13, Chst14, Chst8, Chst9, Nans

Further genes annotated to more specific terms (102):
St6galnac6, Gpd1, Has2, Epm2a, Nr1d1, Pcx, Per2, Sord, Ppp1r3c, Gnpda1, Acadm, Kat2a, Abo, Gapdhrt, Chst15, Pgam2, B3galnt1, Lep, Nhlrc1, Slc37a4, Ext1, Fut2, Fut1, Sds, Has3,
Sirt6, Ep300, Fut2b, Crtc2, Ppargc1a, G6pc1, Fbp2, Lalba, Akt1, Gpi1, Pfkfb1, Gm10768, Pgd, Ptges3, Eno1, Gsto1, Fut9, Akr1a1, St6galnac5, St3gal2, Ca5a, Slc25a13, Gapdh, Ugp2, Pfkfb2,
Aldob, Gck, B4galt1, Gyg1, B3galt2, Got1, G6pd2, Atf4, Foxo1, Cry1, Fbp1, Slc39a14, Ext2, Aldoc, G6pc3, Pgam1, Mdh2, Pgk1, Pgm1, B3galt1, Gys1, St6galnac1, Atf3, G6pdx, Gpd2,
Gapdhrt2, Eno2, Pgp, Agl, Gbe1, Mgat2, Rbp4, Pfkfb4, Slc25a10, Pck1, St3gal4, Mdh1, Tpi1, Sirt1, Mpdu1, Pgm2, Akr1b1, Pgk2, Slc25a11, Gys2, G6pc2, Gulo, Has1, Pck2, Gpt2,
Rgn, Ndst1
